# ZNF697 (zinc finger protein 697)

Organism: Homo sapiens
Source: TransmiR v3, ChIP-seq

Level 1: binding at a predicted promoter (54):
hsa-mir-193b hsa-mir-5684 hsa-mir-3928 hsa-mir-3660 hsa-mir-3145 hsa-mir-3529 hsa-mir-2682 hsa-mir-3127 hsa-mir-6777 hsa-mir-6784 hsa-mir-4785 hsa-mir-153-1 hsa-mir-4722 hsa-mir-3648-2 hsa-mir-1227 hsa-mir-1302-3 hsa-mir-6795 hsa-mir-26a-1 hsa-mir-3646 hsa-mir-340 hsa-mir-4491 hsa-mir-5687 hsa-mir-4672 hsa-mir-6835 hsa-mir-6859-2
hsa-mir-486-1 hsa-mir-9-3 hsa-mir-499b hsa-mir-12136 hsa-mir-1291 hsa-mir-125a hsa-mir-365a hsa-mir-1302-10 hsa-mir-4440 hsa-let-7e hsa-mir-4488 hsa-mir-422a hsa-mir-3150a hsa-mir-4793 hsa-mir-1294 hsa-mir-6851 hsa-mir-4441 hsa-mir-7161 hsa-mir-33b hsa-mir-497 hsa-mir-6796 hsa-mir-6789 hsa-mir-10396a hsa-mir-2467 hsa-mir-99b
hsa-mir-7-3 hsa-mir-195 hsa-mir-6741 hsa-mir-626

Level 2: binding at a promoter supported by high-throughput data (19):
- hsa-mir-1253
- hsa-mir-6512
- hsa-mir-4707
- hsa-mir-6798
- hsa-mir-6859-3
- hsa-mir-4774
- hsa-mir-4485
- hsa-mir-2909
- hsa-mir-762
- hsa-mir-1292
- hsa-mir-624
- hsa-mir-4728
- hsa-mir-3680-1
- hsa-mir-5009
- hsa-mir-3191
- hsa-mir-4503
- hsa-mir-5094
- hsa-mir-4727
- hsa-mir-5001
